Set: Bullous erythroderma ichthyosiformis congenita of Brocq
Species: Homo sapiens
Database: Enrichr library Rare Diseases AutoRIF ARCHS4 Predictions
Set type: genes associated with a disease
Resource: https://amp.pharm.mssm.edu/geneshot/

Genes (200):
A2ML1, ABCA12, ACTN4, ADAM15, ADGRF4, AHNAK2, ALDH3B2, ALOX12B, ALOXE3, ALS2CL, ANXA8, ANXA8L1, APH1A, AQP3, ASPRV1, BCL9L, C1orf116, CALML3, CALML5, CAPN1, CAPNS2, CASP14, CDC42BPG, CDH3, CDSN,
CERS3, CLCA2, CLDN1, CLTB, CNFN, CNOT12, COL17A1, CRYBG1, CRYBG2, CSTA, CTC-518B2.8, CWH43, DEFB4A, DMKN, DSC1, DSC2, DSC3, DSG1, DSG3, DSP, DUOXA1, DUSP7, EIF4G1, EVPL, FAT2,
FERMT1, FGFBP1, FLG, FLG2, FLII, FOXN1, GIPC1, GJB2, GJB3, GJB4, GJB5, GJB6, GNB2, GPR87, GRHL3, GRN, HR, IFFO2, IL20RB, IL36G, IL36RN, IRF6, ISY1-RAB43, ITPKC, ITPR3,
IVL, JUP, KCNK7, KCTD11, KLF5, KLK13, KLK5, KLK7, KPLCE, KPRP, KRT1, KRT10, KRT14, KRT16, KRT17, KRT2, KRT5, KRT6A, KRT6B, KRT6C, KRT75, KRTDAP, LAD1, LAMA3, LAMB3,
LAMC2, LAMP1, LCE1A, LCE1B, LCE1C, LCE1F, LCE2A, LCE2B, LCE2C, LCE2D, LCE3D, LCE6A, LGALS7, LGALS7B, LORICRIN, LRP10, LY6D, LY6G6C, LYPD3, MAP3K6, MAPKAPK2, MGAT1, MICALL1, MINK1, MOGS,
NCCRP1, NDRG1, NECTIN1, NIBAN2, NIPAL4, OGFR, PERP, PGLYRP3, PGLYRP4, PI3, PIEZO1, PKP1, PKP3, PLA2G2F, PLA2G4F, PLCH2, PNLIPRP3, POF1B, PPARD, PPL, PSAPL1, PTHLH, RAB25, RAB35, RARG,
RHOD, RP1-20N18.10, RPS6KA4, RXRA, S100A11, S100A14, S100A7, S100A7A, SACK1B, SACK1C, SACK1G, SACK1H, SBNO2, SBSN, SCEL, SDC1, SEMA3F, SERINC2, SERPINA12, SERPINB12, SERPINB13, SERPINB5, SFN, SLC9A1, SLURP1,
SNX33, SPINK5, SPRR1A, SPRR1B, SPRR2A, SPRR2B, SPRR2D, SPRR2E, SPRR2G, SULT2B1, TACSTD2, TBC1D2, TGM1, TICAM1, TMBIM1, TMEM63B, TNS4, TP63, TRIM25, TRIM29, UPF1, WFDC5, ZC3H12A, ZDHHC5, ZNF750
